GOBP_MITOCHONDRIAL_FISSION
Mus musculus, MSigDB 2026.2.Mm, GO biological process

mitochondrial fission

Exact source: GO:0000266

Members (55):
- Kdr (kinase insert domain protein receptor)
- Dhodh (dihydroorotate dehydrogenase)
- Pparg (peroxisome proliferator activated receptor gamma)
- Mdrl (mitochondrial dynamic related lncRNA)
- Ddhd2 (DDHD domain containing 2)
- Ggnbp1 (gametogenetin binding protein 1)
- Slc25a46 (solute carrier family 25, member 46)
- Inf2 (inverted formin, FH2 and WH2 domain containing)
- Myo19 (myosin XIX)
- Mfn2 (mitofusin 2)
- Fis1 (fission, mitochondrial 1)
- Bcl2l13 (BCL2 like 13)
- Mtfr1l (mitochondrial fission regulator 1-like)
- Stat2 (signal transducer and activator of transcription 2)
- Mir539 (microRNA 539)
- Dnm1l (dynamin 1-like)
- Mcu (mitochondrial calcium uniporter)
- Cox10 (heme A:farnesyltransferase cytochrome c oxidase assembly factor 10)
- Marchf5 (membrane associated ring-CH-type finger 5)
- Ralbp1 (ralA binding protein 1)
- Irgm1 (immunity-related GTPase family M member 1)
- Mtfr1 (mitochondrial fission regulator 1)
- Gtpbp8 (GTP-binding protein 8 (putative))
- Ppp2r2b (protein phosphatase 2, regulatory subunit B, beta)
- Mapt (microtubule-associated protein tau)
- Abcg2 (ATP binding cassette subfamily G member 2 (Junior blood group))
- Igtp (interferon gamma induced GTPase)
- Ddhd1 (DDHD domain containing 1)
- 4930550C14Rik (RIKEN cDNA 4930550C14 gene)
- Mief1 (mitochondrial elongation factor 1)
- Mff (mitochondrial fission factor)
- Cyrib (CYFIP related Rac1 interactor B)
- Mfn1 (mitofusin 1)
- Spire1 (spire type actin nucleation factor 1)
- Prkn (parkin RBR E3 ubiquitin protein ligase)
- Gdap1 (ganglioside-induced differentiation-associated-protein 1)
- Mtfr2 (mitochondrial fission regulator 2)
- Mief2 (mitochondrial elongation factor 2)
- Dram1 (DNA-damage regulated autophagy modulator 1)
- Lpin1 (lipin 1)
- Aurka (aurora kinase A)
- Ppargc1a (peroxisome proliferative activated receptor, gamma, coactivator 1 alpha)
- E130311K13Rik
- Mul1 (mitochondrial ubiquitin ligase activator of NFKB 1)
- Pink1 (PTEN induced putative kinase 1)
- Rala (Ras like proto-oncogene A)
- Mir361 (microRNA 361)
- Mtfp1 (mitochondrial fission process 1)
- Bnip3 (BCL2/adenovirus E1B interacting protein 3)
- Pgam5 (phosphoglycerate mutase family member 5)
- Dcn (decorin)
- Irgm2 (immunity-related GTPase family M member 2)
- Vps35 (VPS35 retromer complex component)
- Tmem135 (transmembrane protein 135)
- Ucp2 (uncoupling protein 2 (mitochondrial, proton carrier))
